Gene list: MP_ABNORMAL_CILIARY_PROCESS_MORPHOLOGY
Species: Mus musculus
Database: MSigDB 2026.2.Mm, Mammalian Phenotype Ontology
Description: any structural anomaly of any of the pigmented processes that radiate from the ciliary muscle and give attachments to ligaments supporting the lens of the eye; these processes increase in thickness as they advance from the orbiculus ciliaris to the external border of the iris, and together with the folds (plicae) in the furrows between them, constitute the corona ciliaris; ciliary processes produce aqueous humor
Exact source: MP:0014164

Members (9):
Adamts10 Col2a1 Cpap Foxc1 Foxf2 Mitf Nectin1 Nectin3 Otx1
